Organism: Homo sapiens
Source: Rat Genome Database disease ontology annotations
Evidence codes: IDA direct assay; IEP expression pattern

Genes annotated directly (3):
- ADAM28 (ADAM metallopeptidase domain 28): IEP PMID:20544843
- KIF5A (kinesin family member 5A): susceptibility, IEP PMID:21231887
- RARB (retinoic acid receptor beta): IDA PMID:28722770

Disease: asbestos-related lung carcinoma
Identifier: DOID:7596
Parent terms: is a lung carcinoma
